# mating projection morphology: absent

Organism: Saccharomyces cerevisiae S288C
Source: Saccharomyces Genome Database phenotype annotations

The outward appearance or shape of the mating projection.

Genes whose perturbation gives this phenotype (1):
- PCC1 (chromatin DNA-binding EKC/KEOPS complex subunit PCC1): conditional, classical genetics, elevated temperature (37°C) | alpha-factor, accumulate as unbudded cells without mating projections PMID:16874308
